Organism: Gallus gallus
Source: miEAA, miRBase Cluster precursor

microRNAs (2):
gga-mir-2128 gga-mir-6625

microRNA set: chr10 2314973 2333622
